Disease: nephronophthisis 18
Species: Danio rerio
Database: Alliance of Genome Resources disease annotations
Description: A nephronophthisis that has material basis in homozygous or compound heterozygous mutation in the CEP83 gene on chromosome 12q22.
Identifier: DOID:0111125
Synonyms: CEP83-RELATED CONDITION; NPHP18
Parent terms: is a nephronophthisis
Evidence codes: IEA electronic annotation

Associated genes (1):
- cep83 (centrosomal protein 83): implicated via orthology, IEA based on CEP83 (Hsa)
